Organism: Homo sapiens
Source: Enrichr library Jensen TISSUES (part 1 of 4)
Set type: genes or proteins expressed in a tissue or cell type
Resource: http://tissues.jensenlab.org/

Genes (10363):
SLC27A6, RASAL2, LMO4, SAP30BP, COX10, RTCA, BOD1L1, KCNH2, FGB, GSTP1, SCUBE1, IL13, SLC2A6, FURIN, ALB, KIF18A, CWF19L2, SCG2, POFUT4, OSBPL1A, DCLK3, ZKSCAN4, KMT5C, RNASE3, CDK17,
COQ9, HINT2, PLA2G6, LCNL1, WASF1, RPP25, LMOD1, ANKRD33, SLC35B4, CRISPLD1, IFNGR2, ACTBL2, GJA9, EIF2B3, BUB1, SMAGP, PSMF1, ERO1B, NUBPL, SVBP, SPATA20, TUT4, ACOT12, TSHZ2, CHMP6,
VRK2, RANBP1, MRPS34, LMOD3, TIMP1, BARHL2, MYO3B, NFKBIE, OXTR, SLC16A5, UBR4, EPHB2, SETDB2, UBTF, SACM1L, CLRN2, TMEM45B, LINGO2, ILF3, CNKSR2, PRR13, LOC101060440, CIMAP3, IRF2BP2, RPS6KC1,
CFAP410, CDYL2, EXO5, SIRPB2, DNAJC6, CDHR2, GALNT5, RHBDF2, GGT7, GLRX5, AGGF1, MB21D2, ZNF251, AFAP1, FBXW10, PRKN, IQGAP3, TRAPPC12, MMP2, DTWD1, MS4A6A, ATRAID, ACTC1, DRC4, SETBP1,
ZNF35, ZNF606, FAM3B, RP2, CD300LG, CADM1, PAPOLG, ANXA11, CRAT, SESN3, RAB26, ZDHHC24, RP1-241P17, BEND6, STBD1, RGS4, SHROOM4, CCDC117, SNX9, SNAI1, AHNAK2, HMX2, AK1, TOB2, ZNF474,
TMBIM1, GLI2, CALN1, ZNF641, HNRNPF, SGMS1, ZNF14, CAMSAP3, EGFL7, SMTNL2, WFIKKN1, TTLL12, HHAT, LINC02871, HAGH, SUPV3L1, RAB18, CLBA1, MCF2L2, TRPV2, SIGLEC7, MPP3, ANKLE1, DDX18, BZW1,
IRAK1BP1, RPL4, PPM1H, ARHGAP39, PDYN, GSTM2, RHOT1, ANXA13, LGSN, HMGCR, FRK, IL7R, RUFY4, EPS15, HSDL2, THUMPD1, NUFIP2, CSNK1G1, ZMIZ2, DRC5, EXOC3L4, C3orf52, CARMIL1, DDAH1, TTC14,
TPRA1, SVEP1, KIF2B, NAA25, CFAP20, DUT, RAC2, CPSF2, SLC9A1, TOMM20, ATG5, NUP54, TMEM50A, PDE1C, SIRT5, SSMEM1, TAFAZZIN, VEZF1, SERPINA1, ERP29, BEGAIN, LYPD2, FGR, TTC7A, SLC7A8,
ZNG1B, GID4, PNPLA7, PPME1, COPA, URAD, KLHL11, FZD4, SAMD4A, ITGB3BP, GMPR, TSPAN14, AS3MT, SLC26A2, CDC45, MMP15, ELK3, FABP4, GGA2, SLIRP, CEACAM19, PMS1, LINC01599, FXR2, AMN,
KALRN, SUMO4, TNFAIP3, GABARAPL3, SAXO2, CYC1, BTBD3, BRD10, DSCR8, ZFYVE16, MCHR1, CTDP1, PIN4, KLHDC9, CCDC61, ZMYND10, TENT4B, PIGB, TBC1D5, ABCC9, PSMC4, NUDT17, TDRKH, EVA1C, RPS17,
PROM1, SRC, TNFRSF11B, MYO1B, BMERB1, KCNA6, CERS4, ACVRL1, MSH4, HELZ, PDZRN4, ZNF862, FANK1, MCU, DSPP, SEMA4B, RLN3, NOL8, PHYKPL, ADGRL1, ERCC5, YTHDC2, TCF7L2, PROCA1, ENDOD1,
CRYBG2, NOLC1, MSN, MYO18B, NUPR1, FNBP1, PDCL2, PPM1B, ZKSCAN5, ZBTB41, USPL1, HOXC5, TMF1, TRMT2B, CEP350, RAVER1, TRAF3IP2, HRG, NUP50, MTA3, KMT2A, EN1, ZNF700, ALX1, GHDC,
MTA1, XYLB, SEPTIN8, ULK3, SMYD1, PSMC5, PSMD2, TMEM144, NTN1, RTL3, TMEM39B, CYP2C9, KRT20, CEP170, UBASH3B, IRX6, SLC13A1, SLC5A5, TBPL2, STX6, CCNG2, GMDS, DHX37, PGF, RBM18,
TAOK1, RABL2A, ANO3, VDAC1, AGPAT5, C8orf58, LHX6, EPRS1, C1D, SLFN14, ZNF593, UTP3, ACTG1, PTHLH, CDH8, ZNF830, KATNB1, RNF214, SOCS2, FOXD4L4, BMI1, RNF222, AVPR1B, DPH5, DRICH1,
ART1, POLD2, GKAP1, A2A3Q1, PKN1, IFT56, NRG1, NUBP2, F5H2M6, RNF25, SNX12, NSF, ME1, LRP5L, SEPTIN14, CFAP57, KRTAP27-1, SLC17A6, SEC62, SORT1, EDDM3B, DNAH1, PPM1A, SMG1, ADGRG7,
RAD23B, TUBA3E, RFC3, ZNF529, VCAM1, TMC7, MBD2, RPL27, ARMC8, TSSK3, CACNA1S, NRSN1, KCTD17, ZNF112, PDPK1, PCDH7, GPN3, GEM, PRR15L, TSR3, RAB5A, AHR, GBE1, H1-4, IFT54,
MRPL55, DNAJC16, KRT7, TLCD1, METTL13, PIAS1, GSDMA, PIK3R4, POLR3F, CDCA7, NAV1, RRS1, KRR1, HEATR4, ATF1, ANAPC4, APEH, FAM199X, PRDX1, CBR1, RIMOC1, GK5, PPCDC, MAPK13, ATP2B4,
TBC1D16, PUS7L, PIK3CD-AS1, MAP3K6, VPS13A, NDUFB1, FGD2, RPS11, DHAS1, DGKA, ATP8A1, NSDHL, FAM170A, VPS36, DCTD, LRRN4, SLC16A7, METTL6, ACTN2, LOC728763, GPR63, TALDO1, MAN2A1, ACTR3, FSTL1,
CC2D1A, AP1S1, PAICS, SRRM2, GBA2, ZC3H11D, DALRD3, NR1H4, IFIT1, BLZF1, PLXDC2, SOFU1, BCAS4, PKHD1, APOL1, ACRBP, ARMC5, WWC3, SMAD4, CSNK1E, TRPT1, SLC38A5, SYNDIG1L, IL18R1, TJP2,
PEX7, NFYA, PHF5A, TADA2B, NFATC3, TMEM190, MRPL52, CRYAB, TVP23A, H1-10, TTLL13, IP6K1, HEXIM2, CCDC57, HSPA5, DPYSL3, ADA, UNC13A, HDAC5, EXOC3-AS1, GEN1, PPP2R5C, PTPRR, TRIP11, CLU,
BCO1, CNTRL, MXD1, CLIC6, RPS25, HOXB1, FUCA2, TMEM268, GARNL3, ATAD3B, CNN3, TBCK, UBE2S, YY2, GMNN, TIMM10B, C19orf38, WIF1, CCDC18, SLC2A5, CNKSR1, SLC9D1, EPHB3, ZC3H11A, GLUL,
BRD3, UPF1, CHGA, RNF181, PGP, KDM5B, KCNN2, DNAI3, EPSTI1, PKM, ZNF22, LOC100506302, GMFB, B4GALNT3, MNS1, ATP6V1B1, NECAB1, NGFR, VRK1, RAB6A, OGA, VTCN1, LMNA, KAZALD1, SF3B2,
TRMT13, USP24, NLN, IGSF9B, HMG20A, MGAT4C, RPS29, UBAC1, DSCAML1, CLIC4, PLXND1, TBC1D23, IRF7, EPO, C5orf47, CD46, EZR, PRELID1, PTPRT, ZNF592, PPP1R3D, CCNJL, HTR7, HMGCLL1, RORA,
EME1, SMAD9, WDR45B, TM2D2, SRR, ZNF580, HSPA2, CCDC88C, ZNF207, SLC35D2, NOP53, SPACA9, TMEM9B, PRAP1, RNF14, C1QBP, MARVELD3, ACTN1, SETD7, MGAT5, OPN3, TMEM223, FKBP2, EMC8, GAL3ST1,
RNF31, MCEE, KRT38, BSX, SH3TC1, PLCG2, NAIP, ACTMAP, COLEC10, DHCR7, MSMP, CCDC144A, TFIP11, GALT, CDC73, ARSB, KHDRBS1, RPE, AL603926, TBC1D7, CATIP, DDX46, C1QC, NUP88, PCGF3,
RGS10, SYNGR3, USE1, SPOP, CNTFR, MAP7D2, GFI1B, TSEN2, FAM131A, TRMT6, SRPX, RBM10, HECA, MYO18A, DIPK2A, FOXS1, HDAC3, DAP, RAE1, ITPA, LMO7, CRB3, TSEN54, CETN3, R3HCC1L,
CCDC6, CXADR, REP15, ZBTB20, DEDD2, HCRT, DSG2, SLC29A3, SIM2, TXLNA, FGFR2, NDRG1, ADSL, MYOG, CNOT1, LAG3, GARIN1B, SOX2, PUM1, LAMP1, PNKD, GMFG, TACR3, IL6ST, MYO5B,
NR1D1, RAB11A, SAE1, CCNB2, ATP9B, AGAP6, INTS6L, ICA1L, OTUD7B, TRAPPC14, PTPRA, PHF20L1, DNAJB11, RBM15B, CCDC83, CLEC4C, SF3B3, SPINK5, ZNF582, ZNF461, RBM38, CCDC159, TMEM9, NOA1, CCDC146,
SLC37A3, PHIP, ACSF3, CRABP1, SLC6A15, DYSF, ZSCAN12, SLC6A5, CLEC4E, PDPR, RFESD, TET2, HEATR9, MAP2K1, SLFN12L, BCHE, CHCHD2, ORC1, CPSF6, COQ6, MECR, ENO3, DNPH1, ELF3, PLA2G2D,
EXOSC1, AATF, UBE2U, KCNJ13, MEX3D, FGF3, SUMO2, BAG5, GBF1, MRPS30, PCNP, ZNF566, KANSL1, IQSEC2, EPCAM, NADK2, RNF111, ABCG2, N4BP2L2, INTS14, PA2G4, DSTYK, CASP9, ADARB1, SRRM3,
LARP1, FHL1, CLIP1, B3GNT5, GTF2A1, LBH, HBS1L, IGDCC4, METTL14, ZNF250, CCM2, PTPN21, KLF9, ASTE1, UBE2W, CBX1, CDH23, DRG1, OAS2, AMFR, CAST, TM9SF3, SH3PXD2A, INO80D, CTTNBP2,
ATXN7L2, FARSA, GPR88, PDHX, TSPAN1, CYYR1, CAP1, QKI, SVOP, BDKRB1, MAG, MPDZ, RAMAC, CENATAC, PEX5, DHPS, FUNDC2, CGB8, RABGGTA, PPP1CA, PPM1D, ZNF521, PAQR9, TMTC4, C9orf163,
KRTAP24-1, ZFR2, C18orf54, TMEM47, DTNA, APBB2, CCDC198, SP110, RALB, RPS20, ZNF598, RBM48, TENM3, TLN2, NPEPL1, CA12, RUVBL1, PREX2, PSMA7, FNDC3A, PTCH1, PCBD1, LEF1, H2BC12, PHYH,
CSRP1, PCDHB7, ABCC2, DOCK3, FHDC1, C16orf78, CENPF, SOD1, ELMO3, DHODH, NUDT13, VMO1, TREML2, LRRTM2, P2RX6, CENPI, ZNF662, MINDY2, ECI2, C8orf34, CCDC184, GLP2R, EFCAB6, GSDMC, GRB10,
MMEL1, C1orf35, TTPAL, PDIA3, EPHX4, SFN, DLX2, ABHD5, AGPAT2, CHST5, ABCG8, TPD52, ELF2, VAT1L, GABRA4, DYNC1LI2, NDNF, NT5C1A, SLC1A6, SERINC3, A4D1Z2, CYFIP2, ZFPL1, FAM227A, CLDN5,
USP54, NUBP1, P4HA1, INHBB, NUDCD3, VAC14, CD83, ERLIN1, HLA-E, COMTD1, POLR2J3, TOMM34, TRAPPC5, CHAF1A, YI025, ZBTB39, PABPC1, SLC25A22, ENTREP2, CAMTA1, ZNF740, DEFB121, CIMIP4, DYRK1A, CCKBR,
DHH, COL5A3, GCAT, IRS4, KLRG2, METTL16, LRRC3B, PSMD9, C21orf91, TRIM24, RAB3B, AKNAD1, SFSWAP, C15orf40, AQP7, MRPS6, NWD1, LPIN1, MEAK7, CREM, SIK3, EXOC6, GZMM, SRA1, NLRP6,
ARL5B, ATP5F1C, MRPS9, ACADM, IGF2BP3, ALG13, ITPKC, KIFAP3, SLC39A1, ERMP1, CPLX4, DEFB104B, MDFI, EGR3, ENPP1, Q9P1D0, MED26, NLRP13, USP43, BTBD1, HNMT, PAM, SCAMP2, HOXC10, TSTD2,
CCL14, POGLUT3, CYBRD1, MYSM1, CENPP, TP73, MAMDC4, SLC46A3, PLEK2, ARL6, NFIA, THOC2, NME8, CCDC73, C16orf54, STIM2, NPM3, RANBP9, NAA60, TADA3, PRRT3, RGS6, CLCN3, EDN3, EFNB2,
FAM3D, COX6A1, HASPIN, CENPH, USP28, SLC30A9, GFRA1, KCNH7, DAB2, DYM, COX15, MAD2L1, ANKRD30A, MOGAT3, KRT37, SLC6A11, KPNA7, AMELX, NEU4, AMBP, B3GAT2, CLDN18, TIMM21, NLRP8, ZFY,
PPP2R3C, LCMT2, BBX, NANOS1, CARS2, LINC01548, AIMP1, HINT3, RAB1A, PPP1R8, ME3, CFAP95, PPP4R3B, NFAM1, CABLES2, KGD4, NEURL1B, DMXL1, TRAF6, VSTM2L, RICTOR, AADAT, DNAH8, MT-CO1, SNX32,
CDC14B, ZRANB3, ST8SIA5, SKP1, SKIL, TMEM170B, TMEM192, AQP8, ATG16L2, BTBD17, FAM47B, PRPF40B, TRIM35, CIB4, UPF3A, FSD2, COL14A1, CCDC171, SERPINB6, MYH10, KCNN4, TMEM266, NR1H3, TUBA8, CDC37,
CCKAR, MAGOHB, MED10, NFIC, MRPL50, ZSCAN30, TPGS2, NEMF, ICOS, MICU1, MPHOSPH6, CDS2, YPEL2, LRFN3, FAM163A, CYB561, MTIF3, SELENOF, KCNE4, PDE1B, PRPS1, MTFR1L, MPP7, PACSIN3, RPL10A,
SLC27A4, RPL22, GDF2, C1QTNF9B, MRPS12, LACTB, CLEC16A, MPND, TNFRSF19, AMTN, GTPBP2, PCDH17, EFL1, FUT8, PHLDA2, LRRC55, USP34, H1-0, TC2N, NRBF2, RAD18, SERINC1, FMO4, NCK1, CNPPD1,
PARP1, SLC9A5, CMTM1, CPT1A, NXN, SLC4A4, NDUFAF7, THAP12, UBA3, TP53, ZNF134, CDCA5, MRPS25, RNPEPL1, HSPA9, CCNC, RNF20, HDAC1, FAM13C, GRK3, CCAR2, RFXANK, PHLPP1, CHRNB1, UBXN10,
CFI, LNX2, GPR156, MT1H, AFG3L2, ILRUN, BTBD7, VSTM4, ZNF541, CD93, TMEM68, FAM186A, TMEM196, CCDC14, LPCAT1, PPFIA1, TRRAP, CENPE, C9orf43, ETV5, ACSL3, LIME1, APLP2, FAM167A-AS1, GLS,
IGSF22, ATP11B, IRS1, CLDN7, SETD6, FOXM1, DDX23, LDLRAD2, KTI12, POLRMT, DNAJC27, PRTN3, ANKUB1, DPF2, GRIK2, ZSCAN9, CHAMP1, SPDYE4, PRCP, EPHA4, SNX21, WDR44, CCDC126, PBDC1, P3H4,
MYCBPAP, CCDC124, HELT, PAXX, TYW2, TMEM259, ABCF2, TNFRSF10A, STAM, SIGIRR, ENTPD1, ANKRD20A2P, DDX52, NOTUM, TCTN1, COG3, KANSL1L, CLP1, KLHL32, LONP2, GPATCH11, DERL2, BMPR2, RAD51AP2, LINGO3,
DHX58, TAS2R60, SPIRE1, CLEC18C, STAC2, FRS3, FZD10, SLC27A1, EIF1AD, CFAP54, ABHD17B, POLA1, D3DNK7, DPY19L1, PPP3CC, CCT6A, DDHD1, JAK2, NNT, H3-3B, NRF1, DNAJB9, STOML2, RSPO1, CPN1,
SPRYD3, VSIG1, ORAI2, ADGRL3, SPIN2B, PSMA1, GANC, DHRS7, OGG1, MMACHC, SLC4A1AP, CSE1L, MAP7D1, UBALD1, PRRC2A, GSK3B, CLPX, MAPRE1, B7WPI5, ATXN10, WDFY1, TMEM248, SPTB, YKT6, THSD4,
NOL11, FRMD6, RUFY3, ABCC3, ODAD1, RC3H1, CLHC1, ADAMTS15, SSX2IP, B8ZZ52, BRD4, YWHAE, SACK1C, SCAP, SAMHD1, SPMIP3, CPNE8, PPDPF, HOXA5, EEF1AKMT2, OTOF, RPUSD3, KLHL8, ACTB, ABHD10,
CHADL, TBC1D20, CAPN2, ECT2L, GREM2, MYG1, LRRK1, PELP1, TCP11L1, RIBC1, SYMPK, COG6, LMF1, MBTPS2, FBLN2, MYO1E, THEMIS2, IL40, CCDC88B, CARHSP1, IFNA13, SIN3B, CFAP206, ECHDC3, EMC1,
CHCHD4, ADGRG2, ZP1, PIF1, ANKS3, WASF2, ZNF605, JUNB, FAR1, DNAJC4, MYF5, SACK1F, POLR2I, ZNF438, NUB1, INTS12, RSF1, DRC2, GALNT6, C21orf58, PFKP, SIRT1, PLAAT2, ARB2A, LINS1,
RNASE7, IER3IP1, RIMS2, ARHGAP32, TTR, DPP10, SOS2, STYXL1, NPIPB7, CILP, RALBP1, ANGPTL2, FECH, CLEC4D, HSP90AB1, SERTAD2, PGK2, RFC1, PDZRN3, OCSTAMP, ZSCAN31, COPS4, TAF4, NAT1, DIPK1A,
TMEM168, NAALADL1, TMEM167B, MAZ, TIMM13, TP53I11, CES2, RPL15, CD151, VPS37A, SAFB, DBNL, JPT1, CCDC191, CREB3L2, LOC100996378, PHACTR1, VWC2L, TRAF2, SPINT2, PRG4, TMTC3, MLPH, CLMN, CSGALNACT2,
BCL2L2, ARHGEF40, ATP6V1B2, CXCR1, TBL1XR1, SLC7A2, CDC26, IREB2, SNX1, PJA2, CYP4X1, POLR3G, FUNDC1, LRP4, SOX8, FMO2, ITFG1, KNCN, Q86VG7, ARL6IP4, MYO1A, MIPOL1, PIDD1, ZNF3, SLC26A1,
GPC6, MEX3C, TRIM49C, NAA38, TAF9B, PIP4K2C, TRAPPC13, LRRC9, TICAM1, ARHGDIA, FGF5, PIK3AP1, DCPS, RIOK3, CKAP4, ZNF391, VWCE, PGAP2, PKP4, DFFB, GCLC, RCOR2, ERLIN2, BAIAP2L2, ZNF792,
KLF6, RNF157, ZCCHC9, ENOPH1, ALAS1, SNX6, FYB2, FBLN1, SEC24D, INTS6, FGFBP2, PPP2R2B, SMG6, KNSTRN, PEG3, INPP5A, RASEF, METAP1, ZNF18, TRPM6, SLC50A1, CLTA, S1PR4, PON2, MAGEA11,
DEF6, NISCH, FRAS1, RCCD1, ACSM6, GPAT4, ABCA7, CHAC2, RPL27A, BLOC1S4, SSR4, MRPS24, BAALC, ZNF24, LPL, MYRF, NHLH1, SNAP47, TEX2, ZNF267, GPR148, HDLBP, EXD2, POU6F2, POTEC,
EP400, BAIAP3, PDE6D, PXYLP1, USP46, DOCK9, EIF3K, MTO1, SLITRK2, LARGE2, AREG, WDR73, DHX8, PCDHB12, PTPRJ, PCDHGC4, METTL22, CAPG, HYCC2, SVIL, PRKAR1A, SHOC2, APPL1, PEX11A, GIGYF1,
SENP7, CCDC175, TRMT10C, ECHDC1, LXN, AASS, BORCS7, PJA1, NR3C2, BID, RPP14, ASH1L, GOT1L1, ICOSLG, CUL9, STX17, ADAM15, AKR1A1, PCDH9, ARHGEF10L, KIF11, FNDC11, RAP2A, EFCAB7, RTTN,
KLK5, ZNF445, ST3GAL3, TEX264, MLLT1, LLGL1, PDZK1IP1, AIM2, CHST10, IFNB1, REST, LTAP1, GPR50, GANAB, MRPL3, GJC3, RBM4B, ATE1, FBRS, PRKAG2, LY86, MN1, ZNF772, PRC1, HPS6,
UBL4B, SMIM29, IL12RB2, ATP13A4, WDR4, OR51T1, ARL14EP, ALKBH8, DYNC1I1, SLC18B1, RNF212, TENT5A, TPCN2, RNF207, NTAN1, TMED10, SLC9C2, RHBDD3, ZDHHC20, TMEM69, MECP2, PPIP5K2, SLC25A26, PI4K2B, RPS4Y2,
SULT1E1, LPAR3, CRACDL, OR10S1, CDK5, HIKESHI, ZNF75A, AMIGO2, KIF14, ROCK1, ABLIM3, BMP6, MAPK8IP2, MOCS3, DNMT3A, TMEM88, TCEA3, BCLAF3, GRINA, HPCAL1, SOX6, RAB11FIP1, DIP2A, RPL19, NXNL2,
GLCCI1, NEDD4, ZNF619, KIF1A, POTEG, SIPA1L2, ISOC2, TSPYL1, AKT3, TPH2, ZNF48, CDKN1C, OPTC, TRIM44, PCDHB4, CT45A1, TGM5, ZNF189, GABPB1, AAGAB, TNS1, ZNF559, SYNRG, ZNF710, NEO1,
ZNF703, VBP1, HYAL4, DDX55, SERPINF2, PSMC6, ZNF526, PARVA, ID2, KIF17, WFDC5, UAP1, MYNN, RANBP3L, LAMA3, PYCR1, HMGCL, SAMD9, ENPP6, PROSER2, PDZD9, TUBG2, LRRC1, KDM5A, CCDC112,
PAK4, COPS6, EXOSC10, NUSAP1, SLC5A12, LAMTOR2, DEFB115, SECTM1, NUMA1, MAST3, NSL1, DNAH14, GRM4, RHBDD2, MAGEA10, B4DH84, PCBP3, CECR2, PTCHD4, IKBKB, OSBP, OSER1, EP300, TIMCC, SORBS1,
NALCN, ACAA1, THAP4, AMPH, IMPACT, PTGES2, MRPS18A, FAM76A, SLC31A2, ADD1, ATRNL1, CFAP45, HS3ST2, KLHDC8B, FAM219B, CCT3, DOCK2, VAV1, ITGA6, LZTS3, SSH3, TANGO2, GC, NMB, SMAD2,
FAM234B, MCFD2, ETFB, STK10, TMED1, THG1L, DMRTA1, SMIM21, ZNF275, XPNPEP1, MAPRE3, ZFYVE19, FAM91A1, MRPL4, OTUB1, IFITM3, SLC26A8, ADAMDEC1, RNF19B, TRIM58, MAP2K2, MTERF2, ZKSCAN3, SGCG, TMX2,
MVK, ALPK2, SEMA4G, TES, ELMOD3, NTF3, ATG4A, STX2, BUD23, TMEM187, ZNF805, UNC93A, MIEN1, ZNF543, COPG1, ZNF114, GLRX2, ZNF827, F8WD29, MRPL16, LMO2, ZBTB26, MIER2, HAND1, WDR20,
LRRC70, MDFIC, HPSE, GRAPL, LRRC27, POLR1E, EBI3, OFCC1, A-575C2, TAGLN, EEA1, EPHA3, RPS3A, SBSPON, WFDC9, NAA80, FCN3, CAPN5, GFRA3, ATP5MJ, GTPBP4, FGD4, BMPR1B, TPMT, CTNNA2,
CHST11, SAMSN1, PLP2, CAMK2D, YS045, GABRP, HIF1AN, FAM194C, FAM89A, ZNF343, RBL2, XRN1, UBA5, MAP2K7, OXNAD1, CIAO1, CEP290, C19orf47, CDK12, IFNA5, TAOK3, NHEJ1, B8ZZY5, IKZF3, GRAMD1A,
MLLT6, H2BC21, H2BC14, GJA1, SLC35H1, ENO4, RBM42, KANK3, RAG2, DACT1, SETDB1, NUDCD2, TSPYL2, UBE2C, TRDN, C6orf163, CCAR1, ADAD1, PUSL1, CNTD1, NOL4, HYI, PAXIP1, ANKRD12, ETFDH,
NMRAL1, MCL1, ANAPC16, RRAGA, FIBIN, CBX7, ARL10, FBXO5, MIS12, BCAR1, GMEB2, PNMA8A, CCDC89, TOR1AIP2, KYAT1, RMND1, CLDN15, SIGLEC9, WDR18, MCCC1, MTMR3, FRMD1, LRRCC1, GPBP1L1, LRRC25,
PLD2, C2orf76, SHLD1, TOP6BL, HADHA, LMF2, WDR76, ZNF780A, TNFAIP2, ZNF174, NRP1, TMEM52B, LRRC47, PABIR3, TTC22, TADA1, ATG10, BEAN1, MINAR1, NEK5, SLC35F3, FGF9, AOC1, SHE, CTNNBIP1,
GLRX, COXFA4, RPS15A, TBX19, CCDC77, COPS8, POLR1B, TOMM40L, TPCN1, KIN, FST, TMEM222, BTG1, SMU1, AP2A1, ZNF384, IRAG1, FSTL3, NUP62CL, NIBAN3, MRPL20, MICALL2, HEXD, SAMD5, TMPO,
AKAP13, ETAA1, REXO2, LAMB4, TNS4, MED1, IFNA2, G3BP2, GNA13, PACRGL, MIMS2, CKB, MTPN, POP4, C3orf18, UBR2, TRPM4, TM2D1, TACC2, SIMC1, DPH7, PKNOX2, DSC2, RYR3, STON2,
SCAPER, Q9H3C3, GATA1, PLPPR5, ARL2BP, MGST3, GBP7, ZSWIM6, EMCN, AAMP, LYPLAL1, CAPN8, SLC12A8, NMT2, DEFB125, TLE1, WDR13, ZCRB1, NSG1, OSTM1, CHIC1, KRTAP21-3, TSSC4, SPMIP10, MRPL24,
HECTD2, GCK, NCBP2, SNRPB, GLIPR1, CMC4, KHNYN, TMEM109, STS, OPRK1, SPMIP8, TBX21, TEX30, NRARP, NPFFR1, COX8A, PM20D2, ELMOD1, PRKD3, DMXL2, MAP1LC3B2, TEKT4, EOGT, TSPAN9, VWA5A,
SCAF4, EIF4EBP1, HYLS1, NRXN3, IFT81, AOC2, MARK4, ZBTB5, HMOX1, PAG1, SFRP1, CCDC69, LRPAP1, IFNGR1, ZNF704, SFMBT1, ZGLP1, VWA5B2, DEUP1, PSPC1, NUDT14, ROBO3, ADAR, IPO8, CTSZ,
FAM216B, NAP1L5, SH3D19, SLN, TTC4, TMEM39A, HIPK3, ZNF502, TP63, TM9SF1, ZNF563, KDM5D, FHL2, AVPI1, NCOA1, ANKRD40, LINC02897, MRPL58, ZNF354B, TSLIG3B, DGLUCY, MSMO1, GPLD1, RNMT, GDF5,
MFSD8, SLK, HPGDS, RNF187, PPP6C, ZNF800, GPR137, ESRP1, ERI3, UQCC3, SLC10A2, ZNHIT1, SETD5, CCK, CD200, GSTO2, EIF2S2, IQUB, JUN, AKAP7, ZNF226, LRRIQ3, DHRS12, PARS2, DNAJA4,
FNDC7, SGCA, DTNBP1, NSUN6, RHEB, PMPCA, PYGO1, SEMA3E, MRPL45, TSKU, ZMYND11, PNOC, CDC14A, NCF2, SPATA31F1, MTCL2, XYLT1, TTC9B, MYO10, BAX, ADIPOQ, CPA4, PRDM6, SYDE2, RHOH,
NCAM2, CBLL1, PSMB7, RPGRIP1L, IGF2, ZFYVE9, PIH1D1, ACOD1, KHDC4, TBL1Y, OCLN, PCSK6, IL1R2, ALPL, RPL23, TTC27, CEP83, SNAP23, XPO5, CCDC106, PACSIN1, UNC45A, GPHN, RWDD1, BUB3,
CKAP2, MTX2, LYSMD2, AMER3, FUBP1, RINT1, SNX30, KDM4E, ARPC5L, PFN2, THRAP3, SSR3, TUBA1B, KPTN, NUDC, NRG4, ADAM23, NFE2L2, OR6B1, MKS1, QRICH2, CCDC78, SCAMP3, MLST8, ABHD14B,
ARHGAP24, OLA1, IL16, NOL3, ASAP1, DENND10, PLA2G3, TESC, PSMA3, ERG, DCUN1D5, PML, SEPTIN9, POF1B, NDUFAF3, RPL24, UCP2, SDC4, COL1A2, CRYZ, GGH, LYRM4, PDE8A, MTCL1, DERL1,
KCNMB3, ZP3, CHCHD1, IFNA10, TNFSF12, CEACAM5, GGA1, ANKRD16, KCNE3, ZNF426, LARP7, SOD2, CAAP1, POTEJ, SETD3, P4HA3, PTTG1IP, LDHB, IMMT, SLC25A24, ARL13A, TOX4, TJP3, CDKL3, SLC20A1,
MIEF2, ZNF574, CS, OR10AD1, PLN, CTPS2, SGK1, SPTA1, NBPF20, MTCH1, POLD1, SERPINB4, MT-ND4, METTL5, RTCB, SELENOK, RNF32, TBX22, NTHL1, SLC67A2, PIP5K1B, SCUBE3, CCDC43, SOWAHC, TFDP2,
KLK10, ZMYND19, AC145205, TASOR, NCOR1, GRIN1, ZNF70, ASB10, AGFG1, BTG3, TPM3, TLR5, TFPI, DMAC2L, CNTN1, RASSF1, KCNC4, EEF1B2, PHLDA3, DNAH11, UNK, TTC38, OSBPL7, TUBG1, CHRD,
MRPL47, TRIM47, TWF1, EIF1, TSPAN32, MRPL57, PITPNM2, TRIM43, DFFA, WDR53, ZNRF3, PHPT1, MOS, NOMO2, ITGB1, RPN1, ARFIP2, SIGLEC1, RRM1, COBL, H2BC7, SPATA12, CHD2, IBTK, DRC8,
IDI1, ADNP2, BBS9, SEPTIN12, RASGRF2, KRT24, TRIM28, SS18L1, POLR1G, ILDR2, CAPN3, TMEM131L, KIF2C, TMEM221, CNTROB, MAST1, DTX1, SPRY4, H2AC1, SLC4A9, ZNF844, GPR34, CHML, LINC03122, ZNF823,
RGS11, MS4A1, PABPC4, ZNF500, TRPC7, FAM47E, PRKD1, PLCH1, MEIS3, SLC27A3, TMX1, BIRC3, ISYNA1, DAP3, DNAJC13, SERPINB3, CCNL1, ILK, HAUS7, SIPA1L3, CLPP, EXTL2, ANP32A, TTC3, HPS3,
ZNF512B, DPP7, NEXN, DYRK4, LMAN2L, UEVLD, MUSTN1, FRAT2, ZPR1, SZRD1, FAXDC2, ORC6, C12orf76, PLAT, KLC1, RBM23, IGFBP3, ETNK2, ZFHX2, DUSP10, BTD, PATL1, TST, SIDT1, NVL,
CHST9, CCNI, VSTM2A, CLCC1, UMPS, ZNF483, NDUFAF2, IQCE, SOX4, PRSS37, RAB19, KLC3, DTX3L, GPC3, PNP, IBA57, TMEM65, SLCO1A2, CLRN3, RBP7, NAA10, RPN2, KAT6A, IMPA1, PPIAL4G,
GGNBP2, ARHGAP19, FBXO43, GTPBP1, GCNT4, MARCHF2, OR10V1, CPNE5, ITM2A, PCDHB6, MASP1, MTFMT, FAM193B, ZNF69, ANKRD22, RELB, RHOT2, PPP1R1B, MEST, MOGS, DDOST, WDR59, RBSN, FTH1, CDC27,
EXOC8, SUGT1, IFI30, RAB39B, GALK2, CD79B, HNRNPAB, TMEM243, FLOT2, NR4A2, CNPY4, CDAN1, NPM1, MAP1LC3B, VNN3P, AMT, RFFL, GDF6, XPNPEP3, NCK2, DEAF1, CALM1, NIBAN2, AKR1C4, GJA5,
TMEM44, LRATD1, VRK3, MED18, CHCHD6, ZSCAN4, ZFAND1, FCHO1, P3H2, MED12, HDHD3, TMEM200A, TUBA3C, MIX23, EPHA10, ADRB2, OR11H4, EFCAB14, TCF3, GPATCH8, FNDC9, SPAST, C18orf63, AMZ1, EGR1,
ENG, TRMT5, SEC23B, PMFBP1, PRPF3, TMEM74, ZWINT, MICAL2, CNRIP1, COL6A6, RASA3, SCN1A, CCDC85B, ZCCHC7, ALOX12, ZRANB2, GAS2L3, TAF6L, CASP3, STAC, POLR2J, RHOJ, HOOK1, CUTA, NCLN,
C1QTNF2, ZNF248, ZNF891, GPR139, PRAMEF12, HPN, SMYD4, ATP5PF, DLG3, DTYMK, IDI2, PI15, ZNF646, KRT17, KLC2, ERO1A, SEM1, PRKCB, OSGIN1, EEF1D, GRAP2, TNMD, KIAA0753, FARP2, NFU1,
CCDC51, SUN2, SERPINI1, CFAP92, CPNE7, ADI1, IQCJ, OPTN, GPR137B, BAHD1, CRHR2, UACA, RCAN1, STAB1, LRP2, TERF2IP, BCL7C, ZNF670, AP4S1, LRRC28, TEX13B, GDF10, TPST1, RGS19, PLEKHA2,
H2BC1, CERS6, CEP104, ATP6V1F, CKAP5, RASGRP4, POTEE, MMP10, CHERP, SOX7, RETREG2, RNF7, LRP1, PLPP6, FAM13A, ABHD18, NAALADL2, KPNA3, MRS2, GALK1, PIP5K1C, HIGD2A, SH3RF3, ZNF420, ZNF624,
E7EN36, ZC3H15, SAP18, CAMK1, AURKA, IGFBP6, PROC, ATN1, CTNNBL1, MAPK15, SIAH1, TYW5, LRRFIP2, DNAJC12, ATP2B2, RASD2, SERP2, TIPRL, STK11IP, GPRIN3, TRPV4, UBXN1, ACTL6A, PKP3, JADE3,
PHB1, CREBL2, CHSY3, TXNL1, GPCPD1, ELP2, PDLIM7, ACY1, TUT1, WDR88, KIAA1614, TMEM127, RANBP10, BRAP, LRRC52, D6REZ9, COPS3, SEPTIN2, SPTBN1, ASPM, SLC4A7, TSPAN4, FOXD4L5, HSD17B10, BMF,
STEEP1, RAB11FIP2, HS3ST5, MCM7, KBTBD8, TMPRSS11B, FTO, ZNF620, KIAA1671, MTMR6, LIMK1, PASK, SRD5A3, ATP6V1C1, ANXA6, MINAR2, CABIN1, UPK3A, DDB1, PCNA, CSDC2, LIMA1, PYGL, IGDCC3, TF,
CAMP, FCGR2A, AGO2, FH, RBMS3, NT5DC4, DCUN1D1, PDRG1, TFAM, COPS7A, CSTF2, HPCA, SMIM14, KLHL15, XRN2, RAB3GAP2, C9orf57, SDHD, CTNNA1, WWTR1, RNF128, DNAL1, CHEK2, TAC1, BTN1A1

Gene list: Parathyroid_gland
